Organism: Danio rerio
Source: Gene Ontology annotations
Aspect: biological process
Evidence codes: IMP mutant phenotype

Genes annotated directly (3):
- f9bl: acts upstream of or within, IMP PMID:39661534
- gp9 (glycoprotein IX platelet): acts upstream of or within, IMP PMID:34407604
- procb: acts upstream of or within, IMP PMID:39661534

Further genes annotated to more specific terms (14):
cpb2, emilin2a, emilin2b, f2, f2r2.2, f7i, fga, kng1, plg, runx1, serpina10b, si:dkey-163m14.2, si:dkey-163m14.6, tmx1

GO term: regulation of blood coagulation
Any process that modulates the frequency, rate or extent of blood coagulation.
Identifier: GO:0030193
Parent terms: is a regulation of response to external stimulus; is a regulation of coagulation; is a regulation of wound healing; is a regulation of hemostasis
Regulates: regulates blood coagulation
Child terms with annotated genes: positive regulation of blood coagulation (7); negative regulation of blood coagulation (7); regulation of fibrinolysis (1)
